Organism: Homo sapiens
Source: Gene Ontology annotations
Aspect: molecular function
Evidence codes: IBA biological aspect of ancestor; IDA direct assay; IEA electronic annotation; TAS traceable author statement

Genes annotated directly (4):
- POFUT1 (protein O-fucosyltransferase 1): enables, IDA PMID:11524432; TAS PMID:11698403; IDA (occurs in endoplasmic reticulum) PMID:15653671; IDA PMID:9023546; 2 more
- POFUT2 (protein O-fucosyltransferase 2): enables, IDA PMID:22588082; TAS; IEA; IBA
- POFUT3 (protein O-fucosyltransferase 3): enables, IDA (has input MMRN1; part of positive regulation of protein secretion) PMID:39775168; IDA (has input EMID1) PMID:39775168; IDA (has input MMRN2) PMID:39775168; IEA
- POFUT4 (protein O-fucosyltransferase 4): enables, IDA (has input MMRN1; part of positive regulation of protein secretion) PMID:39775168; IDA (has input EMID1) PMID:39775168; IDA (has input MMRN2) PMID:39775168; IEA

GO term: peptide-O-fucosyltransferase activity
Catalysis of the transfer of an alpha-L-fucosyl residue from GDP-beta-L-fucose to the serine hydroxy group of a protein acceptor.
Identifier: GO:0046922
Parent terms: is a fucosyltransferase activity; is a catalytic activity, acting on a protein
